Disease: Abnormality of limbs
Species: Homo sapiens
Database: DisGeNET, all sources
UMLS: C1387925
Class: Anatomical Abnormality

Score 0.3 or more (2):
DDX6 TRAF7

Score 0.1 to 0.3 (1):
- PALB2 (partner and localizer of BRCA2)

Score below 0.1, mostly text-mined (5):
- HOXD13 (homeobox D13)
- MSX1 (msh homeobox 1)
- NPPA (natriuretic peptide A)
- TNF (tumor necrosis factor)
- TBX22 (T-box transcription factor 22)
